Organism: Mus musculus
Source: miEAA, miRWalk GO mature

microRNAs (11):
mmu-mir-132, mmu-miR-132-3p, mmu-miR-155-5p, mmu-miR-181a-5p, mmu-miR-204-5p, mmu-miR-212-3p, mmu-miR-24-3p, mmu-miR-30e-5p, mmu-miR-31-5p, mmu-miR-320-3p, mmu-miR-340-5p

microRNA set: GO0051549 positive regulation of keratinocyte migration
